# Atherogenesis

Organism: Homo sapiens
Source: DisGeNET, all sources
Class: Pathologic Function

Score 0.3 or more (59):
- ABCA1 (ATP binding cassette subfamily A member 1)
- PARP1 (poly(ADP-ribose) polymerase 1)
- AGER (advanced glycosylation end-product specific receptor)
- AGT (angiotensinogen)
- AHR (aryl hydrocarbon receptor)
- ALOX5 (arachidonate 5-lipoxygenase)
- ALOX5AP (arachidonate 5-lipoxygenase activating protein)
- ALOX15 (arachidonate 15-lipoxygenase)
- APOA4 (apolipoprotein A4)
- APOE (apolipoprotein E)
- FASLG (Fas ligand)
- BCL3 (BCL3 transcription coactivator)
- CETP (cholesteryl ester transfer protein)
- CNR2 (cannabinoid receptor 2)
- CRP (C-reactive protein)
- CYBA (cytochrome b-245 alpha chain)
- CYP27A1 (cytochrome P450 family 27 subfamily A member 1)
- ESR1 (estrogen receptor 1)
- GSTM1 (glutathione S-transferase mu 1)
- HP (haptoglobin)
- HRH1 (histamine receptor H1)
- HSPA1B (heat shock protein family A (Hsp70) member 1B)
- ICAM1 (intercellular adhesion molecule 1)
- IFNG (interferon gamma)
- IGF2 (insulin like growth factor 2)
- IL6 (interleukin 6)
- LDLR (low density lipoprotein receptor)
- LPA (lipoprotein(a))
- LTA4H (leukotriene A4 hydrolase)
- MMP1 (matrix metallopeptidase 1)
- NOS2 (nitric oxide synthase 2)
- NOS3 (nitric oxide synthase 3)
- NPC1 (NPC intracellular cholesterol transporter 1)
- SERPINE1 (serpin family E member 1)
- PLA2G2A (phospholipase A2 group IIA)
- PLAT (plasminogen activator, tissue type)
- PON1 (paraoxonase 1)
- PPARG (peroxisome proliferator activated receptor gamma)
- PTGS2 (prostaglandin-endoperoxide synthase 2)
- NECTIN2 (nectin cell adhesion molecule 2)
- CCL2 (C-C motif chemokine ligand 2)
- CCL3 (C-C motif chemokine ligand 3)
- CCL4 (C-C motif chemokine ligand 4)
- SOD1 (superoxide dismutase 1)
- SOD2 (superoxide dismutase 2)
- STAT3 (signal transducer and activator of transcription 3)
- TLR4 (toll like receptor 4)
- TNF (tumor necrosis factor)
- TTPA (alpha tocopherol transfer protein)
- VCAM1 (vascular cell adhesion molecule 1)
- VEGFA (vascular endothelial growth factor A)
- TRPV1 (transient receptor potential cation channel subfamily V member 1)
- SOCS3 (suppressor of cytokine signaling 3)
- ADIPOQ (adiponectin, C1Q and collagen domain containing)
- NR1H4 (nuclear receptor subfamily 1 group H member 4)
- TRIM28 (tripartite motif containing 28)
- SIRT1 (sirtuin 1)
- CELA2A (chymotrypsin like elastase 2A)
- ABCG5 (ATP binding cassette subfamily G member 5)

UMLS: C1563937
